myeloid-derived suppressor cell, Skin, Melanoma
Homo sapiens, CellMarker 2.0

Papers: Linking transcriptomic and imaging data defines features of a favorable tumor immune microenvironment (TIME) and identifies a combination biomarker for primary melanoma. Cancer research 2020 (PMID 31948941)
Tissue: Skin
Condition: Melanoma

Marker genes (1):
- CD33 (CD33 molecule): experiment (PMID 31948941)
